Disease: tibia, hypoplasia or aplasia of, with polydactyly
Species: Homo sapiens
Database: GenCC gene-disease validity submissions
Identifier: MONDO:0008572

Genes (2):
- LMBR1 (limb development membrane protein 1): supportive (autosomal dominant, Orphanet) PMID:19847792
- SHH (sonic hedgehog signaling molecule): supportive (autosomal dominant, Orphanet) PMID:9600232
